Organism: Caenorhabditis elegans
Source: WormBase phenotype annotations

Genes whose perturbation gives this phenotype (1):
- npp-5 (Nuclear pore complex protein 5): (allele) WBPaper00040620

Phenotype: mitotic chromatin remodeling variant
Animals exhibit variations from controls in the organization of chromatin, including in relation to associated complexes, that occur during the mitotic cell division cycle.
Identifier: WBPhenotype:0002161
Parent terms: is a chromosome morphology variant; is a mitosis variant
